Gene set: mmu-miR-883a-5p
Species: Mus musculus
Database: Enrichr library miRTarBase 2017
Set type: experimentally supported targets of a microRNA
Resource: http://mirtarbase.mbc.nctu.edu.tw/

Genes (26):
Zscan12, Rassf4, Atp2b3, Mrps14, UGT2B10, Nol11, Slc25a34, Rasgrp3, Ccdc32, Esf1, Htt, Medag, Zdhhc3, Asxl2, Arpc5, Rps6kb1, Adarb2, S1pr5, Eno2, Nav1, Cdk9, Itgav, Nif3l1, Ccdc148, Ociad2,
Rnf139
